Organism: Gallus gallus
Source: Gene Ontology annotations
Aspect: biological process
Evidence codes: IEA electronic annotation

Genes annotated directly (1):
- KDM2B (lysine demethylase 2B): involved in, IEA

GO term: initiation of neural tube closure
The process in which closure points are established at multiple points and along the neural rostrocaudal axis.
Identifier: GO:0021993
Parent terms: is a morphogenesis of an epithelium; is a embryonic morphogenesis; part of neural tube closure
